microRNA set: activation of protein kinase activity (GO:0032147)
Species: Homo sapiens
Database: miEAA, GO Annotations indirect mature

microRNAs (645):
hsa-miR-92a-1-5p, hsa-miR-4722-3p, hsa-miR-92a-3p, hsa-miR-3940-3p, hsa-miR-30c-5p, hsa-miR-122b-5p, hsa-miR-3679-3p, hsa-miR-495-3p, hsa-miR-654-3p, hsa-miR-3613-3p, hsa-miR-5697, hsa-miR-378b, hsa-miR-7855-5p, hsa-miR-490-3p, hsa-miR-6513-5p, hsa-miR-6847-3p, hsa-miR-574-5p, hsa-miR-4732-5p, hsa-miR-6851-5p, hsa-miR-140-5p, hsa-miR-4497, hsa-miR-604, hsa-miR-378e, hsa-miR-369-3p, hsa-miR-378d,
hsa-miR-6131, hsa-miR-1303, hsa-miR-4311, hsa-miR-6748-5p, hsa-miR-6759-3p, hsa-miR-6733-5p, hsa-miR-6873-3p, hsa-miR-423-3p, hsa-miR-30c-2-3p, hsa-miR-3141, hsa-miR-633, hsa-miR-186-3p, hsa-miR-4710, hsa-miR-4503, hsa-miR-423-5p, hsa-miR-4530, hsa-miR-6759-5p, hsa-miR-6772-3p, hsa-miR-8070, hsa-miR-7843-5p, hsa-miR-7151-3p, hsa-miR-539-5p, hsa-miR-6514-3p, hsa-miR-6857-5p, hsa-miR-20a-5p,
hsa-miR-16-1-3p, hsa-miR-615-3p, hsa-miR-21-5p, hsa-miR-1-5p, hsa-miR-203a-3p, hsa-miR-5197-3p, hsa-miR-1252-3p, hsa-miR-5004-3p, hsa-miR-181c-5p, hsa-miR-103a-3p, hsa-miR-4537, hsa-miR-6731-5p, hsa-miR-7106-5p, hsa-miR-6739-5p, hsa-miR-3119, hsa-miR-491-5p, hsa-miR-3202, hsa-miR-3924, hsa-miR-374b-3p, hsa-miR-363-5p, hsa-miR-4789-5p, hsa-miR-630, hsa-miR-26a-1-3p, hsa-miR-3165, hsa-miR-30c-1-3p,
hsa-miR-548am-3p, hsa-miR-328-5p, hsa-miR-3941, hsa-miR-223-3p, hsa-miR-4516, hsa-miR-3916, hsa-miR-6818-5p, hsa-miR-4483, hsa-miR-33a-3p, hsa-miR-3661, hsa-miR-18a-5p, hsa-miR-150-5p, hsa-miR-4649-3p, hsa-let-7b-5p, hsa-miR-1269b, hsa-miR-4268, hsa-miR-23a-5p, hsa-miR-3150a-3p, hsa-miR-545-3p, hsa-miR-1233-3p, hsa-miR-301a-3p, hsa-miR-519e-5p, hsa-miR-6511a-5p, hsa-let-7d-5p, hsa-miR-182-5p,
hsa-miR-6088, hsa-miR-4723-5p, hsa-let-7a-5p, hsa-miR-5089-5p, hsa-miR-152-3p, hsa-miR-29a-3p, hsa-miR-30a-5p, hsa-miR-4740-5p, hsa-miR-6810-3p, hsa-miR-505-3p, hsa-miR-4465, hsa-miR-8085, hsa-miR-639, hsa-miR-520g-3p, hsa-miR-6790-3p, hsa-miR-548x-5p, hsa-miR-4722-5p, hsa-miR-486-3p, hsa-miR-373-5p, hsa-let-7e-5p, hsa-miR-4725-3p, hsa-miR-4660, hsa-miR-181b-5p, hsa-miR-8071, hsa-miR-451a,
hsa-miR-424-5p, hsa-miR-580-3p, hsa-miR-196b-5p, hsa-miR-148b-3p, hsa-miR-2116-5p, hsa-miR-5196-5p, hsa-miR-4515, hsa-miR-16-5p, hsa-miR-6887-5p, hsa-miR-196a-5p, hsa-miR-132-3p, hsa-miR-205-3p, hsa-miR-606, hsa-miR-1185-2-3p, hsa-miR-6133, hsa-miR-4309, hsa-miR-128-3p, hsa-miR-1827, hsa-miR-106a-5p, hsa-miR-4677-5p, hsa-miR-29c-3p, hsa-miR-126-3p, hsa-miR-548ae-3p, hsa-miR-6788-5p, hsa-miR-92a-2-5p,
hsa-miR-1305, hsa-miR-1200, hsa-let-7i-5p, hsa-miR-488-3p, hsa-miR-579-3p, hsa-miR-449a, hsa-miR-4458, hsa-miR-216a-5p, hsa-miR-6807-5p, hsa-miR-7-2-3p, hsa-miR-195-5p, hsa-miR-4510, hsa-miR-6086, hsa-miR-29b-3p, hsa-miR-548ah-5p, hsa-miR-4524a-5p, hsa-miR-6129, hsa-miR-100-5p, hsa-miR-519a-3p, hsa-miR-1273h-5p, hsa-miR-7108-3p, hsa-miR-6838-5p, hsa-miR-147a, hsa-miR-548u, hsa-miR-4668-5p,
hsa-miR-4684-5p, hsa-miR-520h, hsa-miR-22-5p, hsa-miR-619-3p, hsa-miR-34b-3p, hsa-miR-29a-5p, hsa-miR-631, hsa-miR-548aw, hsa-miR-4531, hsa-miR-27b-3p, hsa-miR-125a-3p, hsa-miR-411-5p, hsa-miR-206, hsa-miR-4477b, hsa-miR-302d-3p, hsa-miR-651-3p, hsa-miR-544b, hsa-miR-199a-3p, hsa-miR-4438, hsa-miR-9-5p, hsa-miR-6856-5p, hsa-miR-3943, hsa-miR-3646, hsa-miR-199a-5p, hsa-miR-484,
hsa-miR-4435, hsa-miR-6745, hsa-miR-567, hsa-miR-6871-3p, hsa-miR-526b-5p, hsa-miR-6750-5p, hsa-miR-146b-5p, hsa-miR-320c, hsa-miR-1247-3p, hsa-miR-4721, hsa-miR-200c-3p, hsa-miR-6831-5p, hsa-miR-1976, hsa-miR-184, hsa-miR-939-5p, hsa-miR-338-3p, hsa-miR-6735-5p, hsa-miR-449c-5p, hsa-miR-1269a, hsa-miR-378c, hsa-miR-6880-5p, hsa-miR-410-3p, hsa-miR-548f-5p, hsa-miR-6829-5p, hsa-miR-6826-3p,
hsa-miR-7159-5p, hsa-miR-378a-3p, hsa-miR-877-5p, hsa-miR-330-3p, hsa-miR-2682-5p, hsa-miR-34c-5p, hsa-miR-200a-3p, hsa-miR-129-5p, hsa-miR-372-3p, hsa-miR-520c-3p, hsa-miR-5047, hsa-miR-7-5p, hsa-miR-4284, hsa-miR-215-5p, hsa-miR-93-5p, hsa-miR-190a-3p, hsa-miR-19b-3p, hsa-miR-940, hsa-miR-130b-5p, hsa-miR-4255, hsa-miR-5698, hsa-miR-99a-5p, hsa-miR-500b-3p, hsa-miR-4768-5p, hsa-miR-4753-3p,
hsa-miR-6780a-5p, hsa-miR-378h, hsa-miR-500a-3p, hsa-miR-6895-5p, hsa-miR-1293, hsa-miR-335-5p, hsa-miR-297, hsa-miR-7151-5p, hsa-miR-7161-5p, hsa-miR-320a-3p, hsa-miR-3126-5p, hsa-miR-3662, hsa-miR-6883-5p, hsa-miR-6795-5p, hsa-miR-6805-5p, hsa-miR-6793-5p, hsa-miR-181a-3p, hsa-miR-374b-5p, hsa-miR-5694, hsa-miR-483-5p, hsa-miR-595, hsa-miR-7850-5p, hsa-miR-576-5p, hsa-miR-5695, hsa-miR-204-5p,
hsa-miR-329-3p, hsa-miR-203b-3p, hsa-miR-7847-3p, hsa-miR-5703, hsa-miR-873-5p, hsa-miR-6727-3p, hsa-miR-6821-3p, hsa-miR-6794-5p, hsa-miR-887-5p, hsa-miR-3609, hsa-miR-519c-3p, hsa-miR-5584-5p, hsa-miR-767-5p, hsa-miR-4796-5p, hsa-miR-34a-5p, hsa-miR-23b-5p, hsa-miR-548aj-5p, hsa-miR-520b-3p, hsa-miR-1289, hsa-miR-4790-3p, hsa-miR-1908-3p, hsa-miR-6504-5p, hsa-miR-331-3p, hsa-miR-6832-5p, hsa-miR-5680,
hsa-miR-181a-5p, hsa-miR-143-3p, hsa-miR-9500, hsa-miR-5186, hsa-miR-3978, hsa-miR-6769a-5p, hsa-miR-660-3p, hsa-miR-4716-3p, hsa-miR-192-3p, hsa-miR-375-3p, hsa-miR-429, hsa-miR-670-5p, hsa-miR-370-3p, hsa-miR-4698, hsa-miR-4719, hsa-miR-30b-3p, hsa-miR-133a-3p, hsa-miR-3187-3p, hsa-miR-519d-3p, hsa-miR-8485, hsa-miR-15b-5p, hsa-miR-7977, hsa-miR-451b, hsa-miR-4434, hsa-miR-4330,
hsa-miR-4425, hsa-miR-497-5p, hsa-miR-98-5p, hsa-miR-4802-3p, hsa-miR-551b-5p, hsa-miR-4644, hsa-miR-650, hsa-miR-5693, hsa-miR-548ah-3p, hsa-miR-5688, hsa-miR-214-5p, hsa-miR-4760-3p, hsa-miR-769-5p, hsa-miR-3911, hsa-miR-7156-3p, hsa-miR-515-5p, hsa-miR-107, hsa-miR-6771-3p, hsa-miR-3675-3p, hsa-miR-19a-3p, hsa-miR-130a-3p, hsa-miR-5100, hsa-miR-6765-5p, hsa-miR-520a-3p, hsa-miR-6134,
hsa-miR-3934-5p, hsa-miR-640, hsa-miR-4446-5p, hsa-miR-4747-5p, hsa-miR-125a-5p, hsa-miR-6875-5p, hsa-miR-3664-3p, hsa-miR-6752-3p, hsa-miR-6730-5p, hsa-let-7f-2-3p, hsa-miR-7851-3p, hsa-miR-4310, hsa-miR-4756-3p, hsa-miR-769-3p, hsa-miR-6873-5p, hsa-miR-6799-5p, hsa-miR-6806-5p, hsa-let-7c-5p, hsa-miR-101-5p, hsa-miR-378i, hsa-miR-299-3p, hsa-miR-1250-3p, hsa-miR-1225-3p, hsa-miR-302b-3p, hsa-miR-149-3p,
hsa-miR-6770-5p, hsa-miR-6089, hsa-miR-4680-5p, hsa-miR-548p, hsa-miR-146a-5p, hsa-miR-1277-5p, hsa-miR-296-5p, hsa-miR-876-5p, hsa-miR-378f, hsa-miR-6890-3p, hsa-miR-4259, hsa-miR-135a-5p, hsa-miR-520d-3p, hsa-miR-6513-3p, hsa-miR-106b-5p, hsa-miR-3689c, hsa-miR-181d-5p, hsa-miR-548aq-3p, hsa-miR-5011-5p, hsa-miR-3064-5p, hsa-miR-3666, hsa-miR-1233-5p, hsa-miR-218-5p, hsa-miR-10a-5p, hsa-miR-26b-5p,
hsa-miR-664b-3p, hsa-miR-548j-3p, hsa-miR-519d-5p, hsa-miR-124-3p, hsa-miR-25-3p, hsa-miR-4635, hsa-miR-3192-5p, hsa-miR-4295, hsa-miR-6778-5p, hsa-miR-409-3p, hsa-miR-374a-5p, hsa-miR-6822-5p, hsa-miR-6893-5p, hsa-miR-6785-5p, hsa-miR-3612, hsa-miR-510-3p, hsa-miR-146b-3p, hsa-miR-211-5p, hsa-miR-6869-5p, hsa-miR-3198, hsa-miR-7515, hsa-miR-450b-3p, hsa-miR-590-5p, hsa-miR-4436b-3p, hsa-miR-3690,
hsa-miR-4306, hsa-miR-8078, hsa-miR-942-3p, hsa-miR-935, hsa-miR-7110-3p, hsa-miR-362-3p, hsa-miR-5692b, hsa-miR-3689d, hsa-miR-422a, hsa-miR-519b-3p, hsa-miR-4796-3p, hsa-miR-301b-3p, hsa-miR-548g-5p, hsa-miR-1253, hsa-miR-1910-3p, hsa-miR-6132, hsa-miR-6832-3p, hsa-miR-6516-5p, hsa-miR-6870-5p, hsa-miR-190a-5p, hsa-miR-450a-2-3p, hsa-miR-205-5p, hsa-miR-4524b-5p, hsa-miR-6797-5p, hsa-miR-1909-3p,
hsa-miR-718, hsa-miR-1199-3p, hsa-miR-548aj-3p, hsa-miR-571, hsa-miR-1468-3p, hsa-miR-6130, hsa-miR-6127, hsa-miR-598-5p, hsa-miR-504-5p, hsa-miR-4523, hsa-miR-145-5p, hsa-miR-7111-5p, hsa-miR-383-5p, hsa-miR-6736-3p, hsa-miR-378a-5p, hsa-miR-6848-5p, hsa-let-7g-5p, hsa-miR-302e, hsa-miR-6760-5p, hsa-miR-503-5p, hsa-miR-6722-3p, hsa-miR-3200-5p, hsa-miR-616-5p, hsa-miR-583, hsa-miR-2110,
hsa-miR-644a, hsa-miR-7849-3p, hsa-miR-130b-3p, hsa-miR-137-3p, hsa-miR-4324, hsa-miR-5692a, hsa-miR-6728-5p, hsa-miR-568, hsa-miR-6083, hsa-miR-3179, hsa-miR-1288-3p, hsa-miR-34b-5p, hsa-miR-3153, hsa-miR-610, hsa-miR-4726-5p, hsa-miR-455-3p, hsa-miR-548c-3p, hsa-miR-582-5p, hsa-miR-193a-3p, hsa-miR-4715-3p, hsa-miR-142-3p, hsa-miR-4632-5p, hsa-miR-7162-3p, hsa-miR-1343-5p, hsa-miR-6867-5p,
hsa-miR-450a-1-3p, hsa-miR-570-3p, hsa-miR-202-5p, hsa-miR-361-5p, hsa-miR-603, hsa-miR-196a-3p, hsa-miR-377-5p, hsa-miR-4451, hsa-miR-6810-5p, hsa-miR-4755-3p, hsa-miR-135b-5p, hsa-miR-6846-5p, hsa-miR-142-5p, hsa-miR-185-5p, hsa-miR-6878-5p, hsa-miR-296-3p, hsa-miR-6779-5p, hsa-miR-6859-5p, hsa-miR-15a-5p, hsa-miR-1185-1-3p, hsa-miR-4533, hsa-miR-192-5p, hsa-miR-4428, hsa-miR-101-3p, hsa-miR-3122,
hsa-miR-6758-3p, hsa-miR-6836-5p, hsa-miR-501-3p, hsa-let-7f-5p, hsa-miR-548e-5p, hsa-miR-126-5p, hsa-miR-4263, hsa-miR-5692c, hsa-miR-1249-5p, hsa-miR-4700-3p, hsa-miR-4477a, hsa-miR-6833-3p, hsa-miR-1276, hsa-miR-148a-3p, hsa-miR-1-3p, hsa-miR-1288-5p, hsa-miR-4767, hsa-miR-548s, hsa-miR-1301-3p, hsa-miR-6758-5p, hsa-miR-548x-3p, hsa-miR-17-3p, hsa-miR-6777-3p, hsa-miR-4701-5p, hsa-miR-20b-5p,
hsa-miR-526b-3p, hsa-miR-1297, hsa-miR-1290, hsa-miR-625-5p, hsa-miR-3175, hsa-miR-6499-3p, hsa-miR-6817-3p, hsa-miR-6763-5p, hsa-miR-6879-5p, hsa-miR-302a-3p, hsa-miR-134-5p, hsa-miR-6825-5p, hsa-miR-1197, hsa-miR-5009-5p, hsa-miR-6811-3p, hsa-miR-5682, hsa-miR-339-5p, hsa-miR-4761-3p, hsa-miR-6079, hsa-miR-3163, hsa-miR-153-5p, hsa-miR-4489, hsa-miR-5000-3p, hsa-miR-3149, hsa-miR-7157-5p,
hsa-miR-4728-5p, hsa-miR-6756-5p, hsa-miR-1304-5p, hsa-miR-4446-3p, hsa-miR-200b-3p, hsa-miR-502-3p, hsa-miR-449b-5p, hsa-miR-4316, hsa-miR-373-3p, hsa-miR-6856-3p, hsa-miR-4500, hsa-miR-3663-5p, hsa-miR-3689a-3p, hsa-miR-6747-3p, hsa-miR-371b-5p, hsa-miR-141-5p, hsa-miR-5006-3p, hsa-miR-3065-5p, hsa-miR-6792-5p, hsa-miR-96-5p, hsa-miR-3689b-3p, hsa-miR-4770, hsa-miR-764, hsa-miR-302c-3p, hsa-miR-646,
hsa-miR-4436a, hsa-miR-141-3p, hsa-miR-6780b-5p, hsa-miR-4640-5p, hsa-miR-588, hsa-miR-27a-3p, hsa-miR-340-5p, hsa-miR-8063, hsa-miR-24-3p, hsa-miR-5681a, hsa-miR-5590-3p, hsa-miR-122-5p, hsa-miR-95-5p, hsa-miR-6801-3p, hsa-miR-186-5p, hsa-miR-6808-5p, hsa-miR-3927-3p, hsa-miR-4735-5p, hsa-miR-4755-5p, hsa-miR-454-3p, hsa-miR-383-3p, hsa-miR-3913-5p, hsa-miR-4294, hsa-miR-6853-5p, hsa-miR-5193,
hsa-miR-7158-3p, hsa-miR-6854-5p, hsa-miR-155-5p, hsa-miR-6769b-5p, hsa-miR-7-1-3p, hsa-miR-193b-3p, hsa-miR-8058, hsa-miR-3167, hsa-miR-520e-3p, hsa-miR-6774-5p, hsa-miR-655-3p, hsa-miR-26a-5p, hsa-miR-3125, hsa-miR-4448, hsa-miR-4271, hsa-miR-17-5p, hsa-miR-3133, hsa-miR-6870-3p, hsa-miR-6823-5p, hsa-miR-6766-5p
